sphingolipid recycling and degradation (yeast)
Saccharomyces cerevisiae, YeastCyc, ConsensusPathDB

Genes (8):
- DPL1 (sphinganine-1-phosphate aldolase DPL1)
- ISC1 (inositol phosphosphingolipid phospholipase)
- LCB3 (sphinganine kinase LCB3)
- LCB4 (sphinganine kinase LCB4)
- LCB5 (sphinganine kinase LCB5)
- YDC1 (alkaline dihydroceramidase)
- YPC1 (phytoceramidase)
- YSR3 (sphinganine kinase YSR3)
